# regulation of neuron projection arborization

Organism: Canis lupus familiaris
Source: Gene Ontology annotations
Aspect: biological process
Evidence codes: IEA electronic annotation

Any process that modulates the frequency, rate or extent of the process in which the anatomical structures of a neuron projection are generated and organized into branches.

Genes annotated directly (2):
- MYO9A (myosin IXA): involved in, IEA
- NTNG2 (netrin G2): involved in, IEA

Further genes annotated to more specific terms (3):
- FZD4 (frizzled class receptor 4)
- WNT5A (Wnt family member 5A)
- MAP3K13 (mitogen-activated protein kinase kinase kinase 13)

Identifier: GO:0150011
Synonyms: regulation of neurite arborization; regulation of neurite branching; regulation of neuron projection branching
Parent terms: is a regulation of cell morphogenesis; is a regulation of cell projection organization
Regulates: regulates neuron projection arborization
Child terms with annotated genes: positive regulation of neuron projection arborization (3)
